Organism: Caenorhabditis elegans
Source: WormEnrichr library InterPro Domains 2019
Set type: genes whose proteins contain a domain or belong to a family

Genes (24):
- sap-49 (Splicing factor 3B subunit 4)
- rnp-1 (RNA-binding protein rnp-1)
- cpb-3 (Cytoplasmic polyadenylation element-binding protein 3)
- rsp-4 (putative splicing factor, arginine/serine-rich 4)
- cpb-1 (Cytoplasmic polyadenylation element-binding protein 1)
- rsp-5 (putative splicing factor, arginine/serine-rich 5)
- tofu-6 (Embryonic developmental protein tofu-6)
- tdp-1 (Tar DNA-binding protein homolog 1)
- eif-3.G (Eukaryotic translation initiation factor 3 subunit G)
- ncbp-2 (Nuclear cap-binding protein subunit 2)
- rsp-2 (putative splicing factor, arginine/serine-rich 2)
- hrpa-1 (Heterogeneous nuclear ribonucleoprotein A1)
- set-2 (Histone-lysine N-methyltransferase set-2)
- din-1 (Daf-12-interacting protein 1)
- cpb-2 (Cytoplasmic polyadenylation element-binding protein 2)
- rsp-7 (putative splicing factor, arginine/serine-rich 7)
- daz-1 (DAZ protein 1)
- uaf-1 (Splicing factor U2AF 65 kDa subunit)
- rsp-3 (putative splicing factor, arginine/serine-rich 3)
- sym-2 (RNA-binding protein sym-2;RRM domain-containing protein)
- rsp-6 (putative splicing factor, arginine/serine-rich 6)
- fox-1 (Sex determination protein fox-1)
- rsp-1 (putative splicing factor, arginine/serine-rich 1)
- sig-7 (Peptidyl-prolyl cis-trans isomerase sig-7)

Gene list: RNA recognition motif domain
